# nuclear pre-replicative complex

Organism: Arabidopsis thaliana
Source: Gene Ontology annotations
Aspect: cellular component
Evidence codes: IBA biological aspect of ancestor

A protein-DNA complex assembled at eukaryotic DNA replication origins during late mitosis and G1, allowing the origin to become competent, or 'licensed', for replication. The complex normally includes the origin recognition complex (ORC), Cdc6, Cdt1 and the MiniChromosome Maintenance (Mcm2-7) proteins.

Genes annotated directly (2):
- ORC3 (origin recognition complex subunit 3): part of, IBA
- RID3 (Transducin/WD40 repeat-like superfamily protein): part of, IBA

Identifier: GO:0005656
Synonyms: eukaryotic pre-replicative complex
Parent terms: is a pre-replicative complex; is a nuclear protein-containing complex; part of nucleoplasm
